Lnc00908
Homo sapiens, LncTarD

Positively regulated targets (1):
- ANXA3 (annexin A3): Ovarian cancer, ceRNA(miR-495-5p), cell proliferation(+);cell migration(+); PMID 30840259
